prunetin
Homo sapiens, Harmonizome dataset CTD Gene-Chemical Interactions

A hydroxyisoflavone that is genistein in which the hydroxy group at position 7 is replaced by a methoxy group. (Chemical Entities of Biological Interest Ontology, CHEBI_8600)

Link: http://ctdbase.org/detail.go?type=chem&acc=C083295
Set type: chemical
Association: gene-chemical associations by manual literature curation
Measurement: association by literature curation

Genes (7):
ALDH2, IL1B, IL6, NFKBIA, NOS2, PTGS2, TNF
